CXXC1 (CXXC finger protein 1)
Homo sapiens, ChEA3 tissue library, prostate

Content: genes co-expressed with the factor in samples of this tissue

Co-expressed genes (300):
RHOT2, CLASRP, GTPBP6, PRR14, XAB2, MBD1, RNF31, ULK3, CENPT, YJU2B, UCKL1, LDB1, SLC26A11, GPS1, PTOV1, RING1, USP20, DRC4, PCGF2, THRA, ZNF76, ZNF335, GNB2, RFNG, FKBP8,
TOP3B, WBP2, TAFAZZIN, GGT7, STARD3, RAB11B, TAB1, MTA1, HDAC10, DPP7, PABPN1, PCIF1, AC138969.4, TCEA2, E4F1, EMD, RP11-1212A22.4, KAT2A, AKT1, PGAP3, ATP13A1, SDR39U1, GDI1, LRSAM1, LMF2,
CDIPT, PATZ1, HIP1R, SRRT, DUS1L, PRKCSH, RHBDF1, TBC1D17, TMEM94, OTUD5, RTL8C, TMEM219, USF2, SUPT5H, TUBG2, VPS16, GIT1, PFKL, COPE, RUSF1, BRAT1, PRPF40B, SLC25A6, ZNF784, LLGL2,
CADM4, TELO2, TBCD, SGSM3, IFT140, AKAP8L, FAM234A, ARHGAP33, TSC2, RNF167, ARHGDIA, EDC4, ZNF282, SIGIRR, HCFC1R1, ARAF, TAOK2, INPPL1, ACBD4, PIGQ, BAP1, MEN1, MED24, FAAP100, ATP6AP1,
SNAPC4, QTRT1, PTPN23, KAT5, SGF29, FCSK, SELENOO, CD81, FBF1, VPS28, POLDIP3, AKAP17A, RAB40C, IDH3G, UPF1, FBRS, GPR108, SMARCB1, ROGDI, UNC119, TBC1D9B, EHMT2, DNAJC4, ARFGAP2, ZNF213,
RNF40, PLD2, STRN4, CRAT, ORMDL3, THYN1, CAMSAP3, COG1, EVPL, MAPRE3, TLE5, ENKD1, FZR1, DHX34, PIP4K2B, STRADA, ZMIZ2, ANAPC2, PPIL2, UBTF, APBB1, MIGA2, TEPSIN, ZNF768, ZFYVE27,
CCDC61, NAT9, NOXA1, SH3GL1P3, PLCG1, CHERP, SH3GLB2, INTS15, CHMP4B, DXO, TMEM259, AAAS, LZTR1, U2AF2, PPP2R1A, ZNF316, ATP5MC2, SLC66A2, RPL28, USP19, GRAMD1A, DCTN1, THOC6, SPSB3, ARVCF,
KAT8, PRKD2, NXF1, PTDSS2, RBM10, TRAF7, SCRN2, FAM50A, AAMP, CEP131, DYNLRB1, PCED1A, FAM3A, BTBD2, ENTPD6, YJU2, CCAR2, CSNK1D, RAD23A, PPP5C, KLC2, LRP5, PAN2, FLOT2, MCRIP1,
ACTR1B, HGS, EDF1, CC2D1A, SUGP1, MED12, PTMS, RPL18, POR, CTB-50L17.10, PGAP6, GRIPAP1, CDK9, INTS1, POMT1, USP11, TUBGCP2, SERF2, NOP53, PDK2, ATP6V0C, CHKB, MPND, PTPN6, NR1H2,
UBXN6, SAT2, CPSF1, ASMTL, DTX3, MAP1LC3A, BCAT2, MRPS26, SIPA1, ABCA2, CLK2, ATN1, PIEZO1, CNOT3, UBE2I, EPHB3, RXRB, PGLS, TMEM175, CNNM3, DVL3, RANBP10, KCTD13, WDR24, CDK20,
RSAD1, USP21, AC093838.4, PAGR1, CASC3, LRCH4, MOB2, C20orf96, TUT1, RANBP3, DVL2, MT-CYB, CD2BP2, ZER1, PLA2G4B, WDR83OS, SCYL1, CSK, RAB11FIP3, RABGGTA, FBXW5, CTDP1, RASSF7, NPRL3, CD151,
LZTS2, NELFA, CHMP1A, NME3, AP2A2, SBF1, SNRPD2, ANKRD13D, ZDHHC1, ZNF384, NUCB1, TAF1C, AXIN1, DCXR, UNC45A, B4GALNT4, SLC12A7, PAF1, MAN2B1, MANBAL, RNASEK, IRF3, MAP2K2, GIGYF1, EIF3G
